Natural killer CD56 dim cell, Stomach, Gastric Cancer
Homo sapiens, CellMarker 2.0

Papers: Immune Landscape of Gastric Carcinoma Tumor Microenvironment Identifies a Peritoneal Relapse Relevant Immune Signature. Frontiers in immunology 2021 (PMID 34054812)
Tissue: Stomach
Condition: Gastric Cancer

Marker genes (13):
- PMEPA1 (prostate transmembrane protein, androgen induced 1): reported as TMEPAI; experiment (PMID 34054812)
- GZMB (granzyme B): experiment (PMID 34054812)
- KIR2DS2 (killer cell immunoglobulin like receptor, two Ig domains and short cytoplasmic tail 2): experiment (PMID 34054812)
- KIR2DL3 (killer cell immunoglobulin like receptor, two Ig domains and long cytoplasmic tail 3): experiment (PMID 34054812)
- GTF3C1 (general transcription factor IIIC subunit 1): experiment (PMID 34054812)
- S1PR5 (sphingosine-1-phosphate receptor 5): reported as EDG8; experiment (PMID 34054812)
- IL21R (interleukin 21 receptor): experiment (PMID 34054812)
- KIR3DL3 (killer cell immunoglobulin like receptor, three Ig domains and long cytoplasmic tail 3): experiment (PMID 34054812)
- KIR3DL1 (killer cell immunoglobulin like receptor, three Ig domains and long cytoplasmic tail 1): experiment (PMID 34054812)
- KIR2DS5 (killer cell immunoglobulin like receptor, two Ig domains and short cytoplasmic tail 5): experiment (PMID 34054812)
- TTC38 (tetratricopeptide repeat domain 38): experiment (PMID 34054812)
- KIR3DS1 (killer cell immunoglobulin like receptor, three Ig domains and short cytoplasmic tail 1): experiment (PMID 34054812)
- KIR2DS1 (killer cell immunoglobulin like receptor, two Ig domains and short cytoplasmic tail 1): experiment (PMID 34054812)
